Gene set: TG(24:1(15Z)/22:2(13Z,16Z)/18:4(6Z,9Z,12Z,15Z))
Species: Homo sapiens
Database: Harmonizome dataset HMDB Metabolites of Enzymes
Link: http://www.hmdb.ca/metabolites/HMDB52247
Set type: metabolite
Association: protein-metabolite associations by manual literature curation
Measurement: association by literature curation

Genes (34):
- APOA1 (apolipoprotein A1)
- APOA4 (apolipoprotein A4)
- APOA5 (apolipoprotein A5)
- APOB (apolipoprotein B)
- APOC3 (apolipoprotein C3)
- APOE (apolipoprotein E)
- CD36 (CD36 molecule (CD36 blood group))
- CEL (carboxyl ester lipase)
- CES1 (carboxylesterase 1)
- CETP (cholesteryl ester transfer protein)
- CPT1A (carnitine palmitoyltransferase 1A)
- CPT1B (carnitine palmitoyltransferase 1B)
- CPT2 (carnitine palmitoyltransferase 2)
- DGAT1 (diacylglycerol O-acyltransferase 1)
- DGAT2 (diacylglycerol O-acyltransferase 2)
- LIPA (lipase A, lysosomal acid type)
- LIPC (lipase C, hepatic type)
- LIPE (lipase E, hormone sensitive type)
- LIPF (lipase F, gastric type)
- LIPG (lipase G, endothelial type)
- LPL (lipoprotein lipase)
- MGLL (monoglyceride lipase)
- MOGAT1 (monoacylglycerol O-acyltransferase 1)
- MOGAT2 (monoacylglycerol O-acyltransferase 2)
- MOGAT3 (monoacylglycerol O-acyltransferase 3)
- MTTP (microsomal triglyceride transfer protein)
- P4HB (prolyl 4-hydroxylase subunit beta)
- PLB1 (phospholipase B1)
- PNLIP (pancreatic lipase)
- PNLIPRP1 (pancreatic lipase related protein 1)
- PNLIPRP2 (pancreatic lipase related protein 2 (gene/pseudogene))
- PNPLA3 (patatin like domain 3, 1-acylglycerol-3-phosphate O-acyltransferase)
- PNPLA4 (patatin like domain 4, phospholipase and triacylglycerol lipase)
- SLC27A1 (solute carrier family 27 member 1)
